# long chain 3-hydroxyacyl-CoA dehydrogenase deficiency

Organism: Mus musculus
Source: Rat Genome Database disease ontology annotations
Evidence codes: IAGP association of genotype and phenotype; ISO sequence orthology

A lipid metabolism disorder characterized by early-onset cardiomyopathy, hypoglycemia, neuropathy, and pigmentary retinopathy, and sudden death that has material basis in homozygous or compound heterozygous mutations in the gene encoding long-chain hydroxyacyl-CoA dehydrogenase. The effect of the mutation on enzyme activity results solely from a deficiency in long-chain 3-hydroxyacyl-CoA dehydrogenase.

Genes annotated directly (3):
- Hadha (hydroxyacyl-CoA dehydrogenase trifunctional multienzyme complex subunit alpha): IAGP from MouseDO; ISO from OMIM; ISO from ClinVar PMID:10352164
- Hmgcl (3-hydroxy-3-methylglutaryl-Coenzyme A lyase): ISO from ClinVar PMID:10916782
- Acadl (acyl-Coenzyme A dehydrogenase, long-chain): ISO from ClinVar PMID:25741868

Identifier: DOID:0061186
Synonyms: deficiency of long-chain 3-hydroxyacyl-coenzyme A dehydrogenase; deficiency of long-chain acyl-CoA dehydrogenase; LCHADD; LCHAD deficiency; LCHAD deficiency with maternal acute fatty liver of pregnancy; long-chain acyl-CoA dehydrogenase deficiency
Parent terms: is a autosomal recessive disease; is a lipid metabolism disorder
